# telomere localization

Organism: Sus scrofa
Source: Gene Ontology annotations
Aspect: biological process
Evidence codes: IBA biological aspect of ancestor; IEA electronic annotation

Any process in which a telomere is transported to, and/or maintained in, a specific location.

Genes annotated directly (1):
- KASH5 (KASH domain containing 5): involved in, IEA; IBA

Further genes annotated to more specific terms (7):
- FBXO47 (F-box protein 47)
- TERB2 (telomere repeat binding bouquet formation protein 2)
- TERB1 (telomere repeat binding bouquet formation protein 1)
- NUP98 (nucleoporin 98 and 96 precursor)
- NUP160 (nucleoporin 160)
- SUN1 (Sad1 and UNC84 domain containing 1)
- MAJIN (membrane anchored junction protein)

Identifier: GO:0034397
Synonyms: telomere localisation
Parent terms: is a chromosome localization
Child terms with annotated genes: telomere tethering at nuclear periphery (7); meiotic telomere clustering (5)
